Organism: Homo sapiens
Source: Harmonizome dataset DisGeNET Gene-Disease Associations
Set type: disease
Association: gene-disease associations curated from genetic association studies
Measurement: genetic association by data aggregation from genome-wide association and other genetic association studies

Genes (15):
CD226 GATA1 EMB EPOR RUNX1 IGF1R DNMT1 FLII ARG1 NPTN MCM2 EWSR1 SPI1 FLI1 ETS1

Gene list: Friend Leukemia
Link: https://www.disgenet.org/browser/0/1/0/C0678128
